Set: HVCN1
Species: Homo sapiens
Database: Harmonizome dataset Pathway Commons Protein-Protein Interactions
Description: hydrogen voltage gated channel 1. This gene encodes a voltage-gated protein channel protein expressed more highly in certain cells of the immune system. Phagocytic cells produce superoxide anions which require this channel protein, and in B cells this same process facilitates antibody production. This same channel protein, however, can also regulate functions in other cells including spermatozoa. Multiple transcript variants encoding different isoforms have been found for this gene. [provided by RefSeq, Jan 2012] (NCBI Entrez Gene Database, 84329)
Link: http://www.ncbi.nlm.nih.gov/gene/84329
Set type: interacting protein
Association: protein-protein associations from low-throughput or high-throughput protein-protein interaction data
Measurement: association by data aggregation

Genes (2):
- PRKCD (protein kinase C delta)
- UBC (ubiquitin C)
